GO term: dolichyl-diphosphooligosaccharide-protein glycotransferase activity
Species: Aspergillus nidulans FGSC A4
Database: Gene Ontology annotations
Description: Catalysis of the reaction: dolichyl diphosphooligosaccharide + protein L-asparagine = dolichyl diphosphate + a glycoprotein with the oligosaccharide chain attached by glycosylamine linkage to protein L-asparagine.
Identifier: GO:0004579
Synonyms: asparagine N-glycosyltransferase activity; dolichyl-diphosphooligosaccharide-protein glycosyltransferase activity; dolichyl-diphosphooligosaccharide:protein-L-asparagine oligopolysaccharidotransferase activity; dolichyldiphosphooligosaccharide-protein glycosyltransferase activity; dolichyldiphosphooligosaccharide-protein oligosaccharyltransferase activity; dolichyldiphosphoryloligosaccharide-protein oligosaccharyltransferase activity
Parent terms: is a oligosaccharyl transferase activity
Aspect: molecular function
Evidence codes: IBA biological aspect of ancestor; IEA electronic annotation

Genes annotated directly (1):
- ANIA_01455 (dolichyl-diphosphooligosaccharide--protein glycosyltransferase subunit STT3): enables, IBA; IEA
